Organism: Rattus norvegicus
Source: Alliance of Genome Resources disease annotations
Evidence codes: IEA electronic annotation

Associated genes (1):
- Cth (cystathionine gamma-lyase): implicated via orthology, IEA based on CTH (Hsa), Cth (Mmu), cthl (Dre)

Disease: cystathioninuria
An amino acid metabolic disorder that is characterized by elevated plasma and urinary cystathionine levels that has material basis in autosomal recessive inheritance of homozygous or compound heterozygous mutation in the gene encoding cystathionine gamma-lyase (CTH) on chromosome 1p31.
Identifier: DOID:0090142
Synonyms: cystathionase deficiency; cystathione gamma-lyase deficiency syndrome; gamma-cystathionase deficiency
Parent terms: is a autosomal recessive disease; is a amino acid metabolic disorder; is a hyperhomocysteinemia
